# vesicle cargo loading

Organism: Mus musculus
Source: Gene Ontology annotations
Aspect: biological process
Evidence codes: IBA biological aspect of ancestor; IMP mutant phenotype; ISO sequence orthology; ISS sequence or structural similarity

The formation of a macromolecular complex between the coat proteins and proteins and/or lipoproteins that are going to be transported by a vesicle.

Genes annotated directly (4):
- Kif13a (kinesin family member 13A): involved in, ISS; ISO
- Picalm (phosphatidylinositol binding clathrin assembly protein): involved in, IMP PMID:22539346; ISO
- Mia2 (MIA SH3 domain ER export factor 2): involved in, IBA; ISS
- Mia3 (MIA SH3 domain ER export factor 3): involved in, IBA

Further genes annotated to more specific terms (24):
- Sec31a (SEC31 homolog A, COPII coat complex component)
- Sec31b (SEC31 homolog B, COPII coat complex component)
- Rab1a (RAB1A, member RAS oncogene family)
- Ap3m2 (adaptor-related protein complex 3, mu 2 subunit)
- Sec24b (SEC24 homolog B, COPII coat complex component)
- Ap3b2 (adaptor-related protein complex 3, beta 2 subunit)
- Scap (SREBF chaperone)
- Sec24d (SEC24 homolog D, COPII coat complex component)
- Ap3b1 (adaptor-related protein complex 3, beta 1 subunit)
- Sec13 (SEC13 homolog, nuclear pore and COPII coat complex component)
- Ap3s1 (adaptor-related protein complex 3, sigma 1 subunit)
- Sar1b (secretion associated Ras related GTPase 1B)
- Ap3s2 (adaptor-related protein complex 3, sigma 2 subunit)
- Sar1a (secretion associated Ras related GTPase 1A)
- Surf4 (surfeit gene 4)
- Tbc1d20 (TBC1 domain family, member 20)
- Sec24a (SEC24 homolog A, COPII coat complex component)
- Sec23b (SEC23 homolog B, COPII coat complex component)
- Sec23a (SEC23 homolog A, COPII coat complex component)
- Sec24c (SEC24 homolog C, COPII coat complex component)
- Ap3d1 (adaptor-related protein complex 3, delta 1 subunit)
- Preb (prolactin regulatory element binding)
- Ap3m1 (adaptor-related protein complex 3, mu 1 subunit)
- Cideb (cell death-inducing DNA fragmentation factor, alpha subunit-like effector B)

Identifier: GO:0035459
Synonyms: cargo loading into vesicle; cargo selection
Parent terms: is a transport; part of vesicle-mediated transport
Child terms with annotated genes: clathrin-coated vesicle cargo loading (7); COPII-coated vesicle cargo loading (19)
